# cd98

Organism: Homo sapiens
Source: Harmonizome dataset GeneRIF Biological Term Annotations
Set type: biological term
Association: gene-biological term associations from literature-supported statements describing functions of genes
Measurement: association by literature curation

Genes (18):
BSG, HOOK1, ITGB1, MARCHF1, MARCHF8, PPIB, PRKCA, PRKCB, PRKCD, PRKCG, SLC16A10, SLC3A2, SLC7A5, SLC7A8, SLCO1A2, SLCO1C1, SLCO3A1, SLCO4A1
